SM3L.pa
Caenorhabditis elegans, Alliance of Genome Resources curated wild-type expression

post-embryonic cell of pedigree SM3L.pa

Identifier: WBbt:0007344
Parent terms: is a post-embryonic cell

Genes expressed here (1):
- dig-1 (Mesocentin): (Nematoda Life Stage, in situ reporter) PMID:16887823
